# presumptive anterior notal wing process

Organism: Drosophila melanogaster
Source: Alliance of Genome Resources curated wild-type expression

Region of the wing disc that will develop into the anterior notal wing process.

Genes expressed here (1):
- Ten-m (Tenascin major): (wandering third instar larval stage, immunohistochemistry) PMID:9142491

Identifier: FBbt:00084585
Parent terms: is a anlage; is a cuboidal/columnar epithelium; part of mesothoracic tergum primordium
